Organism: Mus musculus
Source: Enrichr library Allen Brain Atlas
Set type: genes expressed above or below the brain average in a brain structure
Resource: http://www.brain-map.org/

Up-regulated or higher (301):
1700024G13Rik, Aard, Abat, Acaca, Acly, Acsl3, Adcy8, Adgrg7, Agr3, Aida, Akr1b1, Aldh1a3, Aldh5a1, Arhgef15, Asb1, Asl, Ate1, Atg2b, Atoh1, Aurka, Bbs5, Bcam, Bche, Brca2, C14ORF119,
C16ORF58, C20ORF96, C6ORF118, Ca9, Calcr, Camp, Carmil3, Casp9, Ccdc138, Ccdc158, Ccdc180, Ccdc78, Ccdc89, Ccdc97, Ccl28, Cd180, Cd80, Cda, Cdhr4, Ceacam20, Cfap100, Cgref1, Chaf1b, Chrac1, Chrna5,
Ckap4, Cldn1, Cpeb2, Cpne1, Cpxm1, Crip3, Crls1, Crx, Csgalnact2, Csta1, Ctbp2, Gip, Cul4b, CYP2J2, Cyp2s1, Dand5, Dbh, Dcaf5, Ddx11, Ddx31, Dennd2c, Dgat1, Dgkq, Disp1, Dmac2l,
Dnai3, Dnajc25, Drc11, Dsg2, Dusp10, Eef1e1, Egflam, Eml2, Emx2, En1, Enkur, Evx1, Fam149a, Fam20c, Fan1, Fdft1, Fem1b, Fgfr1, Flt3l, Fndc8, Foxs1, Fstl5, Gabpa, Galnt2, Galntl5,
Garin5a, Gatad1, Gcc1, Glb1, Glra2, Got1l1, Gpc5, Gpt2, Grem2, Gtf2a1l, Gtf2e1, Gtpbp4, Gucy2f, Hacd1, Hcrtr1, Hdac6, Hk1, Hmx1, Hsf5, Hspa13, Idh1, Ift81, Igf2, Igsf5, Il20ra,
Irx2, Irx3, Irx4, Isca2, Ism1, Itfg2, Itga8, Jag2, Kcne3, KIAA1324L, Klf6, Krt4, Lin28b, Lin9, Lpcat1, Lrrc10, Lrrc43, Lrrc46, Lrrc47, Mafk, Maoa, Maob, Map3k8, Mastl, Mb,
Mcrip1, Micall2, Mier1, Mill2, Mindy1, Morc3, Mrgprg, Mrpl35, Mrpl9, Ndp, Neil1, Nenf, Nfatc3, Nhlh2, Nlrc4, Nodal, Nol7, Npas1, Nsdhl, Nt5c1a, Nudt16l1, Nus1, Oat, Pals2, Pank4,
Pcdhb1, Pdcd5, Pfdn4, Pgm1, Pgrmc2, Phb1, Phox2a, Pkd2l1, Plin2, Pmvk, Pnkp, Ppfibp1, Ppil6, Ppp6c, Prkg2, Prmt2, Prodh2, Psme2, Ptger3, Ptpn11, Tns1, Pygb, Pygm, Rab34, Rabep1,
Rac3, Rbbp5, Rbm11, Rbm3, Rgs17, Ripk2, Rnf111, Rnf135, Rp1, Rps17, Rps27a, Rragb, Rrm2b, Rrp15, Rtl5, Rtp2, S100a9, Sack1d, Samhd1, Sat1, Saxo4, Scml4, Scn7a, Sdad1, Sec24a,
Selenon, Serac1, Setd4, Sfxn1, Siral2, Skic3, Slc10a2, Slc10a4, Slc18a3, Slc23a3, Slc25a47, Slc2a1, Slc30a4, Slc35e3, Sat2, Slc5a7, Slc6a2, Smad9, Sncg, Snrpd3, Snx10, Snx30, Snx32, Sod1, Xdh,
Spag4, Spata18, Spata24, Spcs2, Spsb1, Srsf1, Ssr1, Ston2, Stx17, Tada2b, Tbc1d9b, Tc2n, Tekt1, Tgfbr2, Timm17b, Tm9sf4, Tmeff1, Tmem132c, Tmem192, Tmem212, Tmem61, Tmtc3, Tmx1, Tonsl, Tph2,
Trim66, Tsku, Ttc12, Ttll9, Tubgcp3, Uap1l1, Ubfd1, Ubqln2, Ubxn10, Uck1, Usp39, Uts2r, Vamp4, Vegfb, Vhl, Wipi2, Wnt2, Xrra1, Yes1, Zfhx4, Zfp142, Zfp276, Zfp622, Zfp628, Zfp786,
Znrd2

Down-regulated or lower (300):
Ftcd, Ccs, Gtsf1l, Lair1, ZNF267, Ccdc73, C14ORF79, Limk1, C6ORF15, Cxcl13, Kif2c, Tsga13, Vps37c, Lrp4, Cwc15, Icam2, Lyg1, C11ORF24, ZNF408, Rbm39, Ermap, Senp1, Egfl6, Asb17, Spata1,
LOC728637, Sertad3, Trpa1, Atf7ip2, Eaf2, Il31ra, Nxnl1, Laptm5, Sult2b1, Fcmr, Tas1r1, Bcdin3d, Dcxr, Pip, Cd4, Tmem202, Frzb, Dhrs11, Nmi, Lactb, Smg5, Gdnf, Cxcl17, Atp10b, Ube2w,
Rlbp1, Or2c1, Derl2, Tmem181a, Adam18, Scgb3a2, Tlr6, Dek, Pter, Cmtm7, Zbtb33, Adgrf4, Hgfac, Ap4m1, Rin2, Duoxa1, Yipf7, Hycc2, Surf6, Pde6a, Hus1b, Cnksr1, Tesk2, Slc4a1ap, Sult1b1,
OR8H1, Vma22, Phtf1, F10, Lum, Sds, Krt36, Prnd, Pbx1, Ccdc154, OR11A1, Med7, Pdzk1, Adam21, Ube2e1, Mpzl2, Sele, Cyp2r1, Clca2, Htr6, Rac2, Cfd, Il5, Tap1, Hspb3,
Pigw, Tent5d, Hsd3b7, Mbl2, Cox16, Zdhhc12, Grap2, Morn2, Il36g, Mybpc2, Slc33a2, Zcchc24, Dctpp1, Plpp2, Serpina10, Mypn, Cep290, Lca5l, Get4, Klf10, Tekt5, Prr11, Lhx6, Gjd3, Ift54,
Cox10, Rcn3, Tdrd3, C19ORF24, Mgam, Tnfrsf11b, Krt8, Parp9, C9ORF173, Grk1, Eef2kmt, Mab21l3, Ace2, Rangrf, C12ORF73, Ptpn7, Ankrd22, Col4a4, Pou1f1, Ncr1, Ucp2, Areg, Mgat1, Il34, Ppp1r3a,
Zfp422, Scfd2, Fbp1, Tmem17, Zfp426, Alpi, Habp2, Ppef2, Ccdc77, Pabpc4l, Pla2g10, Otoa, Retsat, Gfpt2, Olfml3, Ribc1, Npbwr1, Nop16, Tagln2, UGT2B7, Txndc2, Mrgprx3-ps, Pou4f3, Gkn1, Slc44a3,
A1cf, Cd96, Bmp2k, Plpp5, Eefsec, Cinp, Mgst1, Ptges3l, Mrgprx2, Bet1l, Mfng, Prss23, Metrnl, Or51f2, MMP23B, Pi4k2b, Spz1, C1ORF54, Ca13, Gna15, Fbxo6, St6gal1, Mrgprx1, Tex101, Mthfs,
CCDC169-SOHLH2, Ifrd2, Sfxn2, Oxgr1, Frat2, Kcnh6, Golga4, Rnaseh2b, Ncstn, Dppa4, C1ORF100, Vmo1, Pla2g15, Fiz1, Sash3, C2, Slc25a34, Pou4f2, Inf2, UGT1A3, Clec4a2, Bcl7c, CYP3A5, Sycp3, Sec14l3,
Foxh1, Aup1, Mical1, Smc1b, C5ar1, Cbx2, Gsdma, Pheta2, Pdc, Prr5, Epo, Pdcd1lg2, Matn4, Fezf2, Ect2, Crem, Cd86, Slc47a1, Sectm1b, Cldn18, Plxnc1, Pdgfd, Nrg4, Sdhaf4, Zscan20,
Mpg, Apof, Hscb, Gtf2e2, Zswim5, Gpx6, C10ORF11, Clca1, Herc6, Nlrx1, Cpa1, Igsf9, Barhl1, Dcbld1, CST9L, Hrh4, Ccr10, Ccr9, Aadac, Satl1, Mdfic, Asb10, Sycn, Lap3, Or13g1, Reep4,
Btbd2, Gngt1, Sirpb1a, Aplf, Lect2, Itgam, Tas2r146-ps1, Gin1, Vps16, Tnfsf18, Cryz, Fancd2, Col7a1, Dennd10, Prkab1, Mrps18c, OR7C1, Alg9, C11ORF94, OR11L1, Pxk, Pdzrn3, ZNF705A, Kif18a

Gene list: neuropeptide-S nucleus
